mitotic nuclear division (GO:0140014)
Caenorhabditis elegans, WormEnrichr library Coexpression Predicted GO Biological Process 2018

Set type: genes predicted for the term from their co-expression with genes already linked to it

Genes (130):
zen-4, apc-17, spt-5, phf-10, prp-8, met-2, ctf-4, spt-16, glp-1, unc-71, msh-6, lin-36, hcp-4, plk-1, npp-21, dna-2, mut-7, lin-13, aspm-1, smgl-2, swsn-2.2, spd-5, let-711, rrf-3, xpo-1,
imb-3, drp-1, lin-5, mel-28, mcm-7, hcf-1, spr-5, nmy-2, emb-5, scc-3, pig-1, klp-19, T16G12.6, ubq-1, sur-2, dpy-28, tbcd-1, pash-1, hcp-1, par-4, ifet-1, ergo-1, sep-1, dog-1, evl-14,
npp-10, math-33, athp-2, isw-1, mre-11, cyk-4, mtr-4, tlk-1, nop-1, rcor-1, mus-101, pole-1, rha-1, ulp-2, lex-1, trr-1, mes-4, hcp-2, atm-1, gon-4, mcm-4, hira-1, sftb-1, apr-1, ect-2,
sin-3, tim-1, rga-3, lin-35, dsh-2, wee-1.3, syf-3, npp-5, rsa-2, npp-6, srgp-1, cdt-2, rod-1, mcd-1, rnr-1, drsh-1, pold-1, him-17, rgr-1, ani-1, hsr-9, crml-1, zyg-9, icp-1, him-1,
nasp-2, K12D12.5, npp-3, apc-1, bmk-1, hcp-6, kle-2, scc-1, top-2, spd-2, npp-15, efl-1, ubr-5, mcm-10, npp-14, dcr-1, fcd-2, ama-1, imb-2, cku-70, mat-1, mep-1, npp-8, snrp-200, nfi-1,
unc-40, capg-1, zyg-12, orc-1, smc-4
